# vpi2DR

Organism: Caenorhabditis elegans
Source: Alliance of Genome Resources curated wild-type expression

Pharyngo-intestinal valve

Genes expressed here (1):
- pnc-1 (nicotinamidase): (Nematoda Life Stage, in situ reporter) PMID:24753121

Identifier: WBbt:0004507
Parent terms: is a pharyngeal-intestinal valve cell
